microRNA set: ZNF346
Species: Homo sapiens
Database: miEAA, miRTarBase mature

microRNAs (4):
hsa-miR-149-5p hsa-miR-192-5p hsa-miR-215-5p hsa-miR-25-3p
